# homoiothermy

Organism: Rattus norvegicus
Source: Gene Ontology annotations
Aspect: biological process
Evidence codes: IMP mutant phenotype; ISO sequence orthology

Any homoeostatic process in which an organism maintains its internal body temperature at a relatively constant value. This is achieved by using metabolic processes to counteract fluctuations in the temperature of the environment.

Genes annotated directly (2):
- Dbh (dopamine beta-hydroxylase): acts upstream of or within, ISO
- Mc3r (melanocortin 3 receptor): involved in, IMP PMID:21091037

Identifier: GO:0042309
Parent terms: is a temperature homeostasis
